GO term: testosterone dehydrogenase (NAD+) activity
Species: Rattus norvegicus
Database: Gene Ontology annotations
Description: Catalysis of the reaction: testosterone + NAD+ = androst-4-ene-3,17-dione + NADH.
Identifier: GO:0047035
Synonyms: testosterone 17-beta-dehydrogenase (NAD+) activity; testosterone 17b-dehydrogenase activity
Parent terms: is a 17-beta-hydroxysteroid dehydrogenase (NAD+) activity
Aspect: molecular function
Evidence codes: IBA biological aspect of ancestor; IDA direct assay; IEA electronic annotation; ISO sequence orthology; ISS sequence or structural similarity; TAS traceable author statement

Genes annotated directly (8):
- Akr1c3 (aldo-keto reductase family 1, member C3): enables, ISO
- Dhrs9 (dehydrogenase/reductase 9): enables, ISS; IBA; IEA; ISO
- Hsd17b1 (hydroxysteroid (17-beta) dehydrogenase 1): enables, IDA PMID:8612487
- Hsd17b10 (hydroxysteroid (17-beta) dehydrogenase 10): enables, IEA; ISS; ISO
- Hsd17b2 (hydroxysteroid (17-beta) dehydrogenase 2): enables, IDA PMID:8612487; IEA; IBA; ISO
- Hsd17b3 (hydroxysteroid (17-beta) dehydrogenase 3): enables, IDA PMID:19818404
- Hsd17b6 (hydroxysteroid (17-beta) dehydrogenase 6): enables, IDA PMID:9188497; TAS PMID:9188497; IEA; ISO
- Hsd17b8 (hydroxysteroid (17-beta) dehydrogenase 8): enables, IEA; ISO
